Organism: Homo sapiens
Source: Harmonizome dataset GO Biological Process Annotations 2015
Set type: biological process

Genes (3117):
AADAC, AAMDC, AATF, ABCA1, ABCA7, ABCD2, ABCG1, ABHD14B, ABHD5, ABI1, ABL1, ABL2, ABLIM1, ABLIM2, ABLIM3, ABR, ABRA, ABRAXAS1, ACACA, ACACB, ACADVL, ACAP1, ACAP2, ACAP3, ACD,
ACE, ACE2, ACER2, ACKR3, ACLY, ACOD1, ACR, ACSL1, ACSL3, ACSL6, ACVR1, ACVR1B, ACVR1C, ACVR2A, ACVR2B, ACVRL1, ADAM17, ADAM8, ADAM9, ADAP1, ADAP2, ADAR, ADCY1, ADCY2, ADCY3,
ADCY4, ADCY5, ADCY6, ADCY7, ADCY8, ADCY9, ADCYAP1, ADCYAP1R1, ADD1, ADIPOQ, ADIRF, ADM, ADM2, ADORA1, ADORA2A, ADORA2B, ADORA3, ADRA1A, ADRA1B, ADRA2A, ADRA2B, ADRA2C, ADRB1, ADRB2, ADRB3,
ADRM1, AFAP1L2, AFDN, AFF1, AGAP1, AGAP11, AGAP2, AGAP3, AGAP4, AGAP5, AGAP6, AGAP7P, AGAP9, AGO1, AGO2, AGPAT1, AGRN, AGT, AGTR1, AGTR2, AGXT2, AHI1, AHR, AHRR, AHSA1,
AHSA2P, AICDA, AIF1, AIFM1, AIM2, AIMP2, AIRE, AJUBA, AKAP12, AKAP13, AKAP5, AKAP6, AKAP9, AKIRIN2, AKNA, AKR1C3, AKT1, AKT2, AKTIP, ALDH1A1, ALDH1A2, ALDOB, ALK, ALOX12, ALOX12B,
ALOX15, ALOX5AP, ALS2, ALS2CL, ALX1, ALX4, ALYREF, AMBRA1, AMELX, AMH, ANAPC1, ANAPC10, ANAPC11, ANAPC2, ANAPC4, ANAPC5, ANAPC7, ANG, ANGPT1, ANGPT4, ANGPTL3, ANGPTL8, ANK2, ANK3, ANKAR,
ANKLE2, ANKRD1, ANKRD27, ANKRD49, ANKRD6, ANP32B, ANXA1, ANXA2, APAF1, APBB1, APC, APEX1, APH1A, APH1B, APLF, APOA1, APOA2, APOA5, APOBEC1, APOC1, APOC2, APOE, APOH, APP, AR,
ARAF, ARAP1, ARAP2, ARAP3, AREG, ARF4, ARFGAP1, ARFGAP2, ARFGAP3, ARFGEF1, ARFGEF2, ARFGEF3, ARHGAP1, ARHGAP10, ARHGAP11A, ARHGAP11B, ARHGAP12, ARHGAP15, ARHGAP17, ARHGAP18, ARHGAP19, ARHGAP20, ARHGAP21, ARHGAP22, ARHGAP23,
ARHGAP24, ARHGAP25, ARHGAP26, ARHGAP27, ARHGAP29, ARHGAP30, ARHGAP31, ARHGAP32, ARHGAP33, ARHGAP35, ARHGAP36, ARHGAP4, ARHGAP42, ARHGAP44, ARHGAP45, ARHGAP5, ARHGAP6, ARHGAP8, ARHGAP9, ARHGDIA, ARHGDIB, ARHGDIG, ARHGEF1, ARHGEF10, ARHGEF10L,
ARHGEF11, ARHGEF12, ARHGEF15, ARHGEF17, ARHGEF18, ARHGEF19, ARHGEF2, ARHGEF25, ARHGEF26, ARHGEF28, ARHGEF3, ARHGEF33, ARHGEF37, ARHGEF38, ARHGEF39, ARHGEF40, ARHGEF5, ARHGEF6, ARHGEF7, ARHGEF9, ARID1A, ARID1B, ARID3A, ARID3B, ARID3C,
ARID4A, ARID4B, ARID5A, ARL1, ARL2BP, ARL6IP5, ARMCX3, ARNT, ARNT2, ARPP19, ARRB1, ARRB2, ARRDC3, ARRDC4, ASAP1, ASAP2, ASAP3, ASB9, ASCL1, ASF1A, ASH1L, ASH2L, ASNS, ASPH, ASS1,
ASTL, ASXL1, ASXL2, ATAD1, ATAD2, ATAD2B, ATF1, ATF2, ATF3, ATF4, ATF5, ATF6, ATF6B, ATF7IP, ATG10, ATG14, ATG4B, ATG7, ATMIN, ATOH1, ATP1B1, ATP1B2, ATP1B3, ATP2B4, ATP5IF1,
ATP6AP1, ATP6V0D1, ATP7A, ATRX, ATXN1, ATXN7, ATXN7L3, AURKA, AURKAIP1, AVP, AVPI1, AVPR1A, AVPR1B, AVPR2, AXIN1, AXIN2, AZIN1, AZIN2, AZU1, B3GAT3, BABAM1, BABAM2, BACH1, BAD, BAG4,
BAK1, BAMBI, BANK1, BARD1, BARHL1, BARHL2, BARX2, BAX, BAZ1B, BBS7, BCAP31, BCAR3, BCAS3, BCDIN3D, BCL10, BCL11B, BCL2, BCL2L10, BCL2L11, BCL2L12, BCL2L13, BCL3, BCL6, BCL9, BCL9L,
BCLAF1, BCR, BDNF, BECN1, BEX1, BEX3, BHLHA15, BID, BIN1, BIRC2, BIRC3, BIRC7, BLM, BLOC1S2, BMAL1, BMAL2, BMP10, BMP15, BMP2, BMP3, BMP4, BMP5, BMP6, BMP7, BMP8A,
BMP8B, BMPER, BMPR1A, BMPR2, BNIP2, BNIP3, BOK, BOLL, BPTF, BRAF, BRCA1, BRCA2, BRCC3, BRD4, BRD7, BRDT, BRMS1, BRPF1, BSX, BTBD10, BTG2, BTRC, C1GALT1C1, C1QBP, C1QTNF1,
C1QTNF2, C3, C4BPA, C4BPB, C5, C5AR1, C5AR2, C6, CAB39, CACUL1, CACYBP, CALCA, CALCOCO1, CALCR, CALCRL, CALR, CAMK1, CAMK1D, CAMK2D, CAMK4, CAMKK2, CAMP, CAMTA2, CAND1, CAND2,
CAP1, CAP2, CAPN3, CAPRIN2, CARD10, CARD11, CARD14, CARD8, CARD9, CARF, CARTPT, CASK, CASP1, CASP10, CASP14, CASP2, CASP3, CASP7, CASP8, CASP8AP2, CASP9, CAV1, CAV2, CAV3, CAVIN3,
CAVIN4, CBFA2T2, CBFA2T3, CBFB, CBLB, CCBE1, CCDC22, CCDC62, CCDC88A, CCK, CCL11, CCL19, CCL2, CCL20, CCL21, CCL24, CCL26, CCL3, CCL5, CCL8, CCN1, CCN2, CCNA2, CCNB1, CCNC,
CCND1, CCND2, CCND3, CCNE1, CCNH, CCNK, CCNQ, CCNT1, CCNT2, CCNY, CCR1, CCR2, CCR7, CCS, CD24, CD27, CD276, CD28, CD300A, CD34, CD36, CD38, CD3D, CD3E, CD4,
CD40, CD44, CD46, CD63, CD74, CD80, CD81, CD86, CDC14B, CDC16, CDC20, CDC23, CDC25B, CDC26, CDC27, CDC42, CDC42EP2, CDC7, CDC73, CDCA2, CDH1, CDH13, CDH2, CDH3, CDK1,
CDK10, CDK2, CDK2AP1, CDK4, CDK5, CDK5R1, CDK5R2, CDK5RAP2, CDK5RAP3, CDK6, CDK7, CDK8, CDK9, CDKL5, CDKN1A, CDKN1B, CDKN1C, CDKN2B, CDON, CDX1, CDX2, CDX4, CEBPA, CEBPB, CEBPD,
CEBPE, CEBPG, CEBPZ, CELA1, CELF3, CELF4, CEMIP, CENPE, CENPK, CEP290, CFLAR, CGA, CHD1, CHD6, CHD8, CHEK1, CHEK2, CHI3L1, CHM, CHML, CHN1, CHN2, CHP1, CHP2, CHRM1,
CHRM2, CHRM3, CHRM4, CHRM5, CHRNA3, CHTOP, CHUK, CHURC1, CHURC1-FNTB, CIB1, CIDEB, CIITA, CIMAP3, CIRBP, CITED1, CITED2, CITED4, CKAP2, CLCF1, CLEC3B, CLIC5, CLIP3, CLN6, CLOCK, CLPS,
CLPSL1, CLPSL2, CLPX, CLSPN, CLU, CNBP, CNEP1R1, CNN2, CNOT1, CNOT7, CNOT8, CNPY2, CNTF, CNTN1, CNTN2, COA3, COA8, COL1A1, COL4A3, COMMD1, COMT, COP1, COPS5, COPS8, CPEB3,
CPT1A, CR1, CRADD, CREB1, CREB3, CREB3L1, CREB3L2, CREB3L3, CREB3L4, CREB5, CREBBP, CREBL2, CREM, CRH, CRHR1, CRIPTO, CRK, CRKL, CRLF1, CRLF3, CRP, CRTC1, CRTC2, CRTC3, CRX,
CSF1, CSF1R, CSF2, CSF3, CSK, CSNK1D, CSNK2A1, CSNK2A3, CSNK2B, CSPG4, CSRNP1, CSRNP2, CSRNP3, CSRP3, CTBP1, CTBP2, CTC1, CTCF, CTCFL, CTDNEP1, CTDP1, CTDSP2, CTF1, CTNNB1, CTR9,
CTSA, CTSC, CTSH, CUL1, CUL3, CUL4B, CUL7, CUX1, CUX2, CXCL1, CXCL10, CXCL11, CXCL8, CXCL9, CXCR4, CXXC1, CYCS, CYFIP2, CYP17A1, CYP26B1, CYP27B1, CYSLTR2, CYTH1, CYTH2, CYTH3,
CYTH4, CYTL1, DAB1, DAB2, DAB2IP, DACT1, DAOA, DAP, DAPK1, DAXX, DAZ1, DAZAP1, DAZL, DBF4, DBF4B, DBNL, DBP, DCAF6, DCC, DCN, DCTN1, DDAH1, DDAH2, DDIT3, DDN,
DDR2, DDRGK1, DDX11, DDX17, DDX39B, DDX3X, DDX41, DDX5, DEAF1, DENND1A, DENND1B, DENND1C, DENND2A, DENND2B, DENND2C, DENND2D, DENND3, DENND4A, DENND4B, DENND4C, DENND5A, DENND5B, DENND6A, DENND6B, DEPDC1,
DEPDC1B, DEPDC5, DHX33, DHX36, DIABLO, DICER1, DIRAS1, DIRAS2, DIS3, DISC1, DIXDC1, DLC1, DLG1, DLGAP5, DLL1, DLL4, DLX2, DLX3, DLX5, DMRT1, DMRTC2, DNA2, DNAJB1, DNAJB11, DNAJB6,
DNAJB9, DNAJC1, DNAJC10, DNAJC2, DNAJC24, DNAJC27, DNAJC3, DND1, DNM2, DNMBP, DNMT1, DNMT3B, DNMT3L, DOCK1, DOCK10, DOCK11, DOCK2, DOCK3, DOCK4, DOCK5, DOCK6, DOCK7, DOCK8, DOCK9, DOK7,
DRD1, DRD2, DRD3, DRD4, DRD5, DSCAM, DSTYK, DTHD1, DTNBP1, DUOXA1, DUSP12, DUSP15, DUSP19, DUSP22, DUSP26, DVL1, DVL2, DVL3, DYNAP, DYRK1A, DYRK1B, DYRK2, E2F1, E2F3, E2F4,
E2F5, E2F7, E2F8, EAF2, EAPP, EBF1, EBF2, EBF3, EBI3, ECE1, ECT2, ECT2L, EDA2R, EDEM1, EDF1, EDN1, EDN2, EDN3, EDNRA, EDNRB, EED, EEF1A2, EEF2, EFNA1, EFNA5,
EGF, EGFR, EGLN2, EGLN3, EGR1, EGR2, EHD4, EHF, EIF2A, EIF2AK2, EIF2AK3, EIF2B1, EIF2B2, EIF2B3, EIF2B4, EIF2B5, EIF2S1, EIF4A3, EIF5A, EIF5A2, EIF5AL1, ELANE, ELAPOR1, ELAVL1, ELF1,
ELF2, ELF3, ELF4, ELF5, ELK1, ELK3, ELL, ELL3, ELMOD1, ELMOD2, ELOA, ELOB, ELOC, EMP2, EN1, EN2, ENG, ENTPD5, ENY2, EOMES, EP300, EPAS1, EPC1, EPCAM, EPGN,
EPHA4, EPHA8, EPHX2, EPM2AIP1, EPO, EPS8L1, EPS8L2, ERBB2, ERBB3, ERBB4, ERCC2, ERCC3, ERCC6, EREG, ERN1, ERP29, ERRFI1, ESPL1, ESR1, ESRRA, ESRRB, ESRRG, ETS1, ETS2, ETV1,
ETV2, ETV4, ETV5, ETV6, EVI5, EVI5L, EVX1, EXOSC3, EXTL3, EYA1, EYA3, EZH2, EZR, F11R, F12, F2, F2R, F2RL1, F3, FABP1, FABP3, FADD, FAM13A, FAM13B, FAM162A,
FAM170A, FANCI, FARP1, FARP2, FAS, FASLG, FASN, FBH1, FBLN1, FBXL5, FBXO22, FBXO5, FBXO8, FBXW11, FBXW7, FCER1A, FCER2, FEV, FEZF1, FEZF2, FFAR1, FFAR4, FGA, FGB, FGD1,
FGD2, FGD3, FGD4, FGD5, FGD6, FGF1, FGF10, FGF13, FGF18, FGF19, FGF2, FGF20, FGF21, FGF23, FGF4, FGF7, FGF8, FGF9, FGFR1, FGFR2, FGFR3, FGFR4, FGG, FGR, FHL2,
FHL5, FHOD1, FIS1, FIZ1, FKBP14, FKBP1A, FLCN, FLI1, FLT1, FLT3, FLT3LG, FLT4, FN1, FNDC1, FNIP1, FNIP2, FNTA, FOS, FOSL1, FOXA1, FOXA2, FOXA3, FOXC1, FOXC2, FOXD1,
FOXD3, FOXE1, FOXF1, FOXF2, FOXH1, FOXI1, FOXJ1, FOXJ2, FOXK1, FOXK2, FOXL2, FOXM1, FOXN4, FOXO1, FOXO3, FOXO4, FOXP3, FPR1, FRS2, FSHB, FSHR, FSTL3, FTMT, FUBP1, FUBP3,
FURIN, FXN, FZD1, FZD10, FZD2, FZD4, FZD5, FZD7, FZD8, FZR1, GAB1, GABARAPL2, GABPA, GABPB1, GABPB2, GADD45A, GADD45B, GADD45G, GAL, GALR1, GALR2, GALR3, GAPDHS, GAPVD1, GAREM1,
GARNL3, GAS6, GATA1, GATA2, GATA3, GATA4, GATA5, GATA6, GBA1, GBF1, GCG, GCGR, GCH1, GCK, GCKR, GCLC, GCLM, GCM1, GCNT2, GDF1, GDF10, GDF11, GDF15, GDF2, GDF3,
GDF5, GDF6, GDF7, GDF9, GDI1, GDI2, GDNF, GDPGP1, GFPT1, GGA1, GGA3, GH1, GHR, GHRH, GHRHR, GHRL, GHSR, GIPR, GIT1, GIT2, GJA1, GLI1, GLI2, GLI3, GLIPR2,
GLIS1, GLIS2, GLIS3, GLMN, GLMP, GLP1R, GM2A, GMFB, GMFG, GMIP, GNA13, GNA15, GNAI2, GNAL, GNAO1, GNAQ, GNAT1, GNG3, GNL3, GOSR2, GPBP1, GPBP1L1, GPC3, GPD1, GPER1,
GPIHBP1, GPLD1, GPR161, GPR183, GPR21, GPR3, GPR37, GPR37L1, GPR52, GPR55, GPR65, GPRC5B, GRB10, GRB2, GREM1, GRHL1, GRHL2, GRHL3, GRIN1, GRIP1, GRK1, GRK2, GRM1, GRM4, GRM5,
GRTP1, GSAP, GSK3A, GSK3B, GSN, GSTP1, GSX1, GTF2A2, GTF2F1, GTF2F2, GTF2H1, GTF2H3, GTF2H4, GTF3C4, GTPBP1, GUCA1A, GUCA1B, GUCA1C, GUCA2A, GUCA2B, GUCY1A1, GUCY1A2, GUF1, H1-5, H2AX,
H2AZ1, HACD3, HAND1, HAND2, HAS3, HAX1, HBB, HCFC1, HDAC1, HDAC2, HDAC3, HDAC4, HDAC5, HDAC6, HDGF, HDGFL1, HEATR1, HELT, HELZ2, HERC1, HERC2, HERPUD1, HES1, HES3, HES5,
HEXB, HEY1, HEY2, HEYL, HFE, HGF, HGS, HHEX, HIF1A, HINFP, HIP1, HIPK2, HIVEP3, HJV, HMBOX1, HMGA1, HMGA2, HMGB1, HMGB2, HMGCR, HMGN1, HMGN5, HMOX1, HMX2, HNF1A,
HNF1B, HNF4A, HNF4G, HNRNPAB, HNRNPD, HNRNPK, HNRNPLL, HOXA1, HOXA10, HOXA11, HOXA13, HOXA2, HOXA5, HOXA7, HOXB1, HOXB4, HOXB5, HOXB9, HOXC11, HOXC13, HOXD10, HOXD13, HOXD3, HOXD8, HOXD9,
HPN, HPRT1, HPX, HRAS, HRH1, HRH2, HRH3, HRH4, HSD17B13, HSF1, HSF2, HSF4, HSP90AA1, HSP90AB1, HSP90B1, HSPA2, HSPA5, HSPA8, HSPB1, HSPB2, HSPBP1, HSPD1, HSPE1, HSPH1, HTR2A,
HTR2B, HTR2C, HTR4, HTRA2, HYAL2, HYOU1, ICAM1, ICE1, ICE2, ID2, ID4, IER3, IFI16, IFI27, IFNA10, IFNA14, IFNA16, IFNA17, IFNA2, IFNA21, IFNA4, IFNA5, IFNA6, IFNA7, IFNA8,
IFNB1, IFNE, IFNG, IFNK, IFNL1, IFNW1, IFT57, IFT74, IGBP1, IGF1, IGF1R, IGF2, IGFBP1, IGFBP3, IGFBP4, IHH, IKBKB, IKBKG, IKZF1, IKZF2, IKZF4, IL10, IL11, IL12A, IL12B,
IL13, IL15, IL17A, IL17F, IL18, IL1A, IL1B, IL1RN, IL2, IL20, IL21, IL23A, IL23R, IL24, IL25, IL26, IL27, IL3, IL31RA, IL33, IL34, IL4, IL5, IL6, IL6R,
IL6ST, IL7R, IL9, ILF2, ILF3, ILK, IMP3, ING1, ING2, ING5, INHA, INHBA, INHBB, INHBC, INHBE, INO80, INPP5K, INS, INSIG1, INSIG2, INSL3, INSR, IQGAP1, IQGAP3, IQSEC1,
IQSEC2, IQSEC3, IRAK1, IRAK2, IRF1, IRF2, IRF2BPL, IRF4, IRF5, IRF6, IRF7, IRF8, IRS1, IRS2, ISL1, IST1, ITCH, ITGA1, ITGA2, ITGA3, ITGA5, ITGA6, ITGA8, ITGB1, ITGB1BP1,
ITGB2, ITGB3, ITGB8, ITK, ITLN1, ITPR1, ITPR2, ITPR3, ITSN1, ITSN2, JADE1, JAG1, JAK2, JAK3, JARID2, JCHAIN, JDP2, JTB, JUN, JUNB, JUND, JUP, KALRN, KAT2A, KAT2B,
KAT5, KAT6A, KAT6B, KAT8, KCNE2, KCTD13, KCTD20, KDELR3, KDM1A, KDM3A, KDM5A, KDM6B, KDM7A, KDM8, KDR, KEAP1, KHDRBS1, KIDINS220, KIF14, KISS1R, KIT, KITLG, KL, KLB, KLF1,
KLF12, KLF13, KLF15, KLF2, KLF4, KLF5, KLF6, KLF7, KLHDC3, KLKB1, KMT2A, KMT2B, KMT2D, KMT2E, KNDC1, KPNA6, KRAS, KRT17, KSR1, LACRT, LAMTOR1, LAMTOR2, LAMTOR3, LAMTOR4, LAMTOR5,
LARP1, LARP4B, LAT, LATS1, LBH, LBP, LCK, LCN2, LCP2, LDB1, LDB2, LDLR, LDLRAP1, LEF1, LEFTY1, LEFTY2, LEO1, LEP, LGR4, LHCGR, LHX1, LHX2, LHX3, LHX5, LIF,
LILRB1, LIMS1, LIN28A, LLGL1, LMF1, LMNA, LMNTD2, LMO1, LMO2, LMO4, LMX1B, LOC101060321, LOC101060376, LOC102723859, LPAR1, LPAR2, LPAR3, LPCAT1, LPIN1, LPIN2, LPIN3, LRCOL1, LRP5, LRP6, LRP8,
LRRC32, LRRK1, LRRK2, LRRN3, LRRTM3, LTB, LTBR, LTC4S, LTF, LUM, LYL1, LYN, MACROH2A1, MAD2L2, MADD, MAF, MAFA, MAFB, MAGEC2, MAGED1, MAGI2, MAGI3, MALT1, MAML1, MAML2,
MAML3, MAMSTR, MAOB, MAP2K1, MAP2K2, MAP2K3, MAP2K4, MAP2K5, MAP2K6, MAP2K7, MAP3K1, MAP3K10, MAP3K11, MAP3K12, MAP3K13, MAP3K14, MAP3K15, MAP3K19, MAP3K2, MAP3K20, MAP3K21, MAP3K3, MAP3K4, MAP3K5, MAP3K6,
MAP3K7, MAP3K8, MAP3K9, MAP4K1, MAP4K2, MAP4K5, MAPK1, MAPK10, MAPK11, MAPK12, MAPK14, MAPK15, MAPK3, MAPK7, MAPK8, MAPK8IP2, MAPK8IP3, MAPK9, MAPKAPK2, MAPKAPK3, MAPKAPK5, MAPRE3, MARK2, MAS1, MAVS,
MAZ, MBTPS1, MBTPS2, MC1R, MC2R, MC3R, MC4R, MC5R, MCF2, MCF2L, MCF2L2, MCIDAS, MDFI, MDFIC, MDK, MDM2, MECOM, MECP2, MED1, MED10, MED12, MED12L, MED13, MED14, MED16,
MED17, MED21, MED24, MED25, MED30, MED4, MED6, MEF2A, MEF2C, MEF2D, MEFV, MEIS1, MEIS2, MEIS3, MELTF, MEN1, MEOX1, MEOX2, MESP1, MESP2, MET, MGMT, MGST2, MIA2, MICAL2,
MID1, MID1IP1, MIF, MINK1, MITF, MIXL1, MKX, MLLT10, MLLT11, MLST8, MLX, MLXIPL, MLYCD, MMD, MMD2, MMP14, MMP15, MMP16, MMP17, MMP24, MMP9, MMS19, MNAT1, MOB1B, MOB2,
MON2, MORF4L2, MOS, MOSPD1, MPV17L2, MRAP, MRAP2, MRE11, MRPL12, MRTFA, MRTFB, MS4A2, MSGN1, MSH2, MSH3, MSH6, MSN, MST1R, MSTN, MSX1, MT3, MTA1, MTA2, MTCH1, MTCL1,
MTDH, MTF1, MTF2, MTNR1A, MTOR, MTPN, MUC1, MUC20, MUL1, MUSK, MYB, MYBL1, MYBL2, MYBPC3, MYC, MYCN, MYDGF, MYF5, MYF6, MYL3, MYL4, MYLIP, MYLK2, MYO6, MYO9A,
MYO9B, MYOCD, MYOD1, MYOG, MYRF, MYSM1, MZB1, MZF1, NAA15, NAA16, NAMPT, NANOG, NANOS1, NANOS2, NANOS3, NAP1L2, NAT14, NAT8, NAT8B, NBN, NCBP1, NCBP2, NCF4, NCK1, NCK2,
NCKAP1L, NCOA1, NCOA2, NCOA3, NCOA4, NCOA6, NCOA7, NCOR1, NCSTN, NDEL1, NDFIP1, NDFIP2, NDP, NDRG4, NDUFA13, NEDD4, NEDD4L, NEK1, NEK10, NEK4, NEK5, NELFA, NELFB, NELFCD, NELFE,
NENF, NET1, NEURL1, NEUROD1, NEUROD2, NEUROD6, NEUROG1, NEUROG2, NEUROG3, NF1, NFAT5, NFATC1, NFATC2, NFATC2IP, NFATC3, NFATC4, NFE2, NFE2L1, NFE2L2, NFIA, NFIB, NFIC, NFIL3, NFIX, NFKB1,
NFKB2, NFKBIA, NFYA, NFYB, NFYC, NGEF, NGF, NHEJ1, NHLH1, NHLH2, NHLRC1, NIBAN1, NIF3L1, NIPBL, NKD1, NKD2, NKX2-1, NKX2-2, NKX2-3, NKX2-5, NKX2-8, NKX3-1, NKX6-1, NLRC4, NLRC5,
NLRP1, NLRP12, NLRP2, NLRP3, NMUR1, NMUR2, NOBOX, NOD1, NOD2, NODAL, NOG, NOL11, NOS1, NOS1AP, NOS2, NOS3, NOTCH1, NOTCH4, NOX1, NOX4, NOXA1, NOXO1, NPAS2, NPAS3, NPAS4,
NPAT, NPM1, NPM2, NPNT, NPPC, NPR1, NPR3, NPRL2, NPRL3, NPTN, NR0B2, NR1D1, NR1D2, NR1H2, NR1H3, NR1H4, NR1I2, NR1I3, NR2C2, NR2E1, NR2E3, NR2F1, NR2F2, NR3C1, NR4A1,
NR4A2, NR4A3, NR5A1, NR5A2, NR6A1, NRAS, NRDC, NRF1, NRG1, NRG3, NRIP1, NRK, NRL, NRP1, NSD1, NSD2, NSF, NSMAF, NSMCE2, NSMCE3, NSMF, NSUN4, NTF3, NTRK1, NTRK2,
NTRK3, NUB1, NUCLEOLIN, NUDT16, NUFIP1, NUP62, NUPR1, OAZ1, OAZ2, OAZ3, OBI1, OBSCN, OCRL, OGA, OGT, OLFM1, OMA1, ONECUT1, ONECUT2, ONECUT3, OPHN1, OPRD1, OPRM1, OSBPL7, OSM,
OSR1, OSR2, OSTN, OTX1, OTX2, OVOL2, P2RX1, P2RX4, P2RX7, P2RY1, P2RY11, P2RY12, PABPC1, PACSIN3, PADI2, PAF1, PAFAH1B2, PAIP1, PAK1, PAK2, PAK3, PAOX, PARK7, PARM1, PARP1,
PARP16, PARP3, PASK, PATZ1, PAWR, PAX1, PAX2, PAX3, PAX5, PAX6, PAX7, PAX8, PAX9, PAXBP1, PAXIP1, PBX1, PBX2, PBX4, PCBD1, PCBD2, PCID2, PCNA, PCOLCE, PCOLCE2, PCP2,
PCSK9, PDCD10, PDCD2, PDCD5, PDCD6, PDE1A, PDE1B, PDE1C, PDE5A, PDE6G, PDE6H, PDGFA, PDGFB, PDGFC, PDGFRA, PDGFRB, PDIA5, PDIA6, PDPK1, PDX1, PELI1, PELI2, PELP1, PER1, PERP,
PF4, PFKFB1, PFKFB2, PFN1, PFN2, PGAM5, PGR, PHACTR4, PHB1, PHF1, PHF19, PHF2, PHF5A, PHF8, PHIP, PHKG2, PHOX2A, PHOX2B, PIAS1, PIAS2, PIAS3, PIAS4, PICALM, PICK1, PID1,
PIDD1, PIGA, PIK3CA, PIK3CB, PIK3CD, PIK3CG, PIK3R1, PIK3R2, PIK3R5, PIK3R6, PILRB, PIM2, PIN1, PINK1, PIP, PITRM1, PITX1, PITX2, PITX3, PIWIL2, PKD1, PKD2, PKLR, PKN1, PKNOX1,
PKP4, PLA2G10, PLA2G1B, PLA2G2A, PLA2G5, PLA2G6, PLAA, PLAC8, PLAG1, PLAGL1, PLAGL2, PLAUR, PLCB1, PLCB2, PLCE1, PLCG1, PLEK, PLEKHF1, PLEKHG1, PLEKHG2, PLEKHG3, PLEKHG4, PLEKHG4B, PLEKHG5, PLEKHG6,
PLEKHG7, PLGRKT, PLIN5, PLK1, PLK2, PLK3, PLP1, PLPP3, PLSCR1, PLXNB1, PMAIP1, PML, PNLIP, PNPLA2, PNPT1, POLDIP3, POLR2A, POLR2B, POLR2C, POLR2D, POLR2E, POLR2F, POLR2G, POLR2H, POLR2I,
POLR2J, POLR2K, POLR2L, POMC, POPDC1, POR, POT1, POU1F1, POU2F1, POU2F2, POU2F3, POU3F1, POU3F2, POU3F3, POU4F1, POU4F2, POU4F3, POU5F1, PPARA, PPARD, PPARG, PPARGC1A, PPARGC1B, PPM1A, PPM1F,
PPP1R12A, PPP1R12B, PPP1R15A, PPP1R16B, PPP1R3G, PPP1R7, PPP2CA, PPP2R3C, PPP2R5A, PPP2R5B, PPP3CA, PPP3CB, PPP3R1, PPP4R3A, PPP4R3B, PPRC1, PRDM1, PRDM16, PRDM9, PREB, PRELID1, PREX1, PREX2, PRG3, PRICKLE1,
PRKAA1, PRKAA2, PRKAB1, PRKACA, PRKACB, PRKACG, PRKAG1, PRKAG2, PRKAR1A, PRKAR1B, PRKAR2A, PRKAR2B, PRKCA, PRKCD, PRKCE, PRKCG, PRKCQ, PRKCZ, PRKD1, PRKD2, PRKDC, PRKN, PRKRA, PRLR, PRMT2,
PROK1, PROK2, PROM2, PROP1, PROX1, PRPF19, PRPF6, PRR16, PRR5, PRR5L, PSAP, PSD, PSD2, PSD3, PSD4, PSEN1, PSEN2, PSENEN, PSMA1, PSMA2, PSMA3, PSMA4, PSMA5, PSMA6, PSMA7,
PSMA8, PSMB1, PSMB10, PSMB11, PSMB2, PSMB3, PSMB4, PSMB5, PSMB6, PSMB7, PSMB8, PSMB9, PSMC1, PSMC2, PSMC3, PSMC4, PSMC5, PSMC6, PSMD1, PSMD10, PSMD11, PSMD12, PSMD13, PSMD14, PSMD2,
PSMD3, PSMD4, PSMD5, PSMD6, PSMD7, PSMD8, PSMD9, PSME1, PSME2, PSME3, PSME4, PSMF1, PSRC1, PTEN, PTF1A, PTGES2, PTGIR, PTGS2, PTH, PTH1R, PTHLH, PTK2, PTK2B, PTPA, PTPN1,
PTPN11, PTPN2, PTPRC, PTX3, PUS1, PXN, PXYLP1, PYCARD, PYGO1, PYM1, PYURF, QKI, RAB12, RAB1A, RAB1B, RAB27A, RAB3A, RAB3GAP1, RAB3GAP2, RAB3IL1, RAB3IP, RAB7A, RABEP1, RABEP2, RABGAP1,
RABGAP1L, RABGEF1, RABIF, RAC1, RACGAP1, RACK1, RAD50, RAD51, RAF1, RAI1, RALB, RALBP1, RALGDS, RALGPS1, RALGPS2, RAMP1, RAMP2, RAMP3, RAN, RANBP1, RANBP10, RANGAP1, RANGRF, RAP1A, RAP1B,
RAP1GAP, RAP1GAP2, RAP1GDS1, RAP2A, RAP2B, RAP2C, RAPGEF1, RAPGEF2, RAPGEF3, RAPGEF4, RAPGEF5, RAPGEF6, RAPGEFL1, RARA, RARB, RARG, RARRES2, RASA1, RASA2, RASA3, RASA4, RASA4B, RASAL1, RASAL2, RASAL3,
RASD2, RASGEF1A, RASGEF1B, RASGEF1C, RASGRF1, RASGRF2, RASGRP1, RASGRP2, RASGRP3, RASGRP4, RASL11A, RASSF5, RAX, RB1, RB1CC1, RBL1, RBM15, RBM20, RBM22, RBM3, RBM4B, RBMS3, RBMX, RBMXL1, RBPJ,
RBPJL, RBPMS, RCBTB2, RCC1, RCHY1, RCVRN, RDX, REL, RELA, RELB, RELN, REST, RET, RETN, RFC1, RFK, RFX3, RFX4, RFX6, RFXANK, RFXAP, RGCC, RGL1, RGL2, RGL3,
RGL4, RGMB, RGN, RGP1, RGS1, RGS10, RGS11, RGS12, RGS13, RGS14, RGS16, RGS17, RGS18, RGS19, RGS2, RGS20, RGS21, RGS22, RGS3, RGS4, RGS5, RGS6, RGS7, RGS8, RGS9,
RHBDD1, RHBDD3, RHOG, RHOQ, RIC1, RIC8A, RIC8B, RICTOR, RIGI, RIMS1, RIMS2, RIN1, RIN2, RIN3, RINL, RIPK1, RIPK2, RIPK3, RLF, RLN2, RNASEL, RNF10, RNF111, RNF139, RNF14,
RNF168, RNF180, RNF187, RNF20, RNF207, RNF4, RNF40, RNF41, RNF6, RNF8, ROBO1, ROMO1, ROR2, RORA, RORC, RP2, RPGR, RPRD1B, RPS19, RPS2, RPS27A, RPS27L, RPS3, RPS4X, RPS6KA1,
RPS6KA2, RPS6KA3, RPS6KA4, RPS6KA5, RPS6KB1, RPS6KB2, RPS9, RPTOR, RREB1, RRN3, RSF1, RSPO1, RSU1, RTF1, RTRAF, RUNDC3A, RUNX1, RUNX2, RUVBL2, RWDD3, RXFP2, RXRA, RXRB, RXRG, RYK,
RYR2, S100A10, S100A12, S100A7, S100A8, S100A9, S1PR1, S1PR2, S1PR4, SAA1, SAE1, SAFB, SALL1, SALL4, SAMD4A, SART3, SASH1, SATB2, SBF1, SBF2, SBK2, SBNO2, SCAP, SCARB1, SCIMP,
SCOC, SCRIB, SCX, SCYL2, SDC4, SDCBP, SEC14L2, SEC16B, SEC22B, SEC31A, SELE, SEMA4C, SEMA4D, SEMA7A, SENP1, SENP2, SEPTIN4, SERGEF, SERINC1, SERINC2, SERINC5, SERP1, SERPINB3, SERPINB7, SERPINB9,
SERPINE1, SERPINF2, SERTAD1, SERTAD2, SERTAD3, SETD3, SETMAR, SETSIP, SETX, SF3B4, SFRP1, SFRP2, SFRP4, SGMS1, SGSM2, SGSM3, SH2D3A, SH2D3C, SH3BGRL3, SH3BP1, SH3BP4, SH3D19, SHC1, SHC2, SHH,
SHOX2, SIN3A, SIPA1, SIPA1L2, SIPA1L3, SIRT1, SIRT2, SIRT4, SIRT7, SIX1, SIX2, SIX3, SIX4, SIX6, SKAP1, SKI, SKIC8, SKP1, SLC11A1, SLC26A9, SLC27A1, SLC30A9, SLC39A5, SLC40A1, SLC50A1,
SLC51B, SLC6A4, SLC9A1, SLX4, SMAD1, SMAD2, SMAD3, SMAD4, SMAD5, SMAD7, SMAD9, SMAP1, SMAP2, SMARCA1, SMARCA2, SMARCA4, SMARCAD1, SMARCB1, SMARCC1, SMARCC2, SMARCD1, SMARCD3, SMC5, SMO, SMPD1,
SMURF1, SMYD3, SNAI1, SNAI2, SNCA, SNF8, SNRNP70, SNW1, SNX1, SNX13, SNX18, SNX33, SNX9, SOAT1, SOCS4, SOCS5, SOD1, SOD2, SOHLH1, SORBS1, SORBS3, SORL1, SOS1, SOS2, SOST,
SOX10, SOX11, SOX12, SOX15, SOX17, SOX18, SOX2, SOX4, SOX5, SOX6, SOX7, SOX8, SOX9, SP1, SP100, SP3, SP7, SPAG8, SPAG9, SPATA13, SPDEF, SPDYA, SPEN, SPHK1, SPI1,
SPIC, SPIDR, SPRTN, SPRY2, SQSTM1, SRC, SRCIN1, SREBF1, SREBF2, SRF, SRGAP1, SRGAP2, SRGAP3, SRPK2, SRPRA, SRPRB, SRY, SS18, SS18L1, SSBP1, SSBP3, SSR1, SSRP1, SSTR4, STAR,
STARD13, STARD8, STAT1, STAT3, STAT4, STAT5A, STAT5B, STAT6, STIL, STING1, STK11, STK16, STK25, STK3, STK4, STN1, STOML2, STRA13, STRADA, STRADB, STUB1, STX4, STX5, SUB1, SUCO,
SUMO1, SUMO2, SUMO3, SUPT16H, SUPT3H, SUPT4H1, SUPT5H, SUPT6H, SUPV3L1, SVIP, SYK, SYMPK, SYNGAP1, SYNJ2BP, SYVN1, TAAR1, TAAR2, TAAR5, TAAR6, TAAR8, TAB1, TAB2, TAB3, TADA3, TAF1,
TAF11, TAF15, TAF1L, TAF2, TAF4, TAF7, TAF8, TAF9, TAGAP, TAL1, TAOK1, TAOK2, TAOK3, TARDBP, TASP1, TATDN2, TBC1D1, TBC1D10A, TBC1D10B, TBC1D10C, TBC1D12, TBC1D13, TBC1D14, TBC1D15, TBC1D16,
TBC1D17, TBC1D19, TBC1D2, TBC1D20, TBC1D21, TBC1D22A, TBC1D22B, TBC1D24, TBC1D25, TBC1D26, TBC1D2B, TBC1D30, TBC1D3H, TBC1D4, TBC1D5, TBC1D7, TBC1D8, TBC1D8B, TBC1D9, TBC1D9B, TBCD, TBK1, TBL1X, TBL1XR1, TBP,
TBR1, TBX1, TBX19, TBX20, TBX21, TBX3, TBX5, TBX6, TBXA2R, TBXT, TCEA1, TCEA2, TCF12, TCF21, TCF3, TCF4, TCF7L1, TCF7L2, TEAD2, TEAD3, TEF, TEK, TENM1, TERF2, TERF2IP,
TERT, TESC, TET1, TET2, TET3, TFAM, TFAP2A, TFAP2B, TFAP2C, TFAP2D, TFAP2E, TFAP4, TFB2M, TFDP1, TFDP2, TFE3, TFEB, TFF2, TGFA, TGFB1, TGFB1I1, TGFB2, TGFB3, TGFBR1, TGFBR2,
THBS1, THBS4, THOC1, THOC5, THPO, THRA, THRAP3, THRB, THY1, TIAM1, TIAM2, TICAM1, TIMP2, TINF2, TIPARP, TIRAP, TLE1, TLN1, TLR1, TLR2, TLR3, TLR4, TLR5, TLR6, TLR7,
TLR8, TLR9, TLX1, TMEM161A, TMEM59, TNC, TNF, TNFAIP1, TNFAIP3, TNFRSF10A, TNFRSF10B, TNFRSF11A, TNFRSF13C, TNFRSF14, TNFRSF1A, TNFRSF1B, TNFRSF8, TNFSF10, TNFSF11, TNFSF13, TNFSF15, TNFSF4, TNFSF8, TNIK, TNIP1,
TNIP2, TNK2, TNKS, TNKS2, TNNI2, TNNT2, TNRC6B, TNRC6C, TOB1, TOLLIP, TOM1L1, TOP2A, TOPORS, TOR1AIP1, TOR1AIP2, TOX3, TP53, TP53BP1, TP53INP1, TP53INP2, TP63, TP73, TPD52L1, TPM1, TPP1,
TPR, TPX2, TRA2B, TRADD, TRAF2, TRAF4, TRAF6, TRAF7, TRAPPC1, TRAPPC4, TREM2, TRERF1, TRIAP1, TRIB1, TRIB2, TRIB3, TRIM13, TRIM16, TRIM23, TRIM24, TRIM28, TRIM32, TRIM5, TRIM67, TRIO,
TRIP4, TSC2, TSHR, TSPO, TSPYL2, TSPYL5, TTC5, TTK, TWIST1, TXK, TXN, TYRP1, U2AF2, UACA, UBA2, UBA52, UBB, UBC, UBE2B, UBE2C, UBE2D1, UBE2E1, UBE2I, UBE2L3, UBE2N,
UBE2S, UBE2V2, UBE3A, UBTF, UCN, UHMK1, UHRF1, UIMC1, ULK1, UNC119, UNC5CL, UPF3A, UPF3B, UQCC1, UQCC2, USF1, USF2, USP16, USP17L2, USP21, USP22, USP5, USP6NL, UTF1, UTP15,
UTS2, UVRAG, VAMP3, VANGL2, VAPB, VAV1, VAV2, VAV3, VCP, VDR, VEGFA, VEGFC, VGLL2, VHL, VIM, VIP, VIPR2, VLDLR, VPS28, VPS9D1, VRK3, VSX2, VTN, WAC, WBP2,
WDFY3, WDR5, WFS1, WHRN, WIPI1, WIZ, WNK3, WNT1, WNT10A, WNT10B, WNT11, WNT16, WNT2, WNT3, WNT3A, WNT4, WNT5A, WNT6, WNT7A, WNT7B, WNT8B, WNT9B, WRAP53, WRN, WT1,
WWC1, WWOX, WWTR1, XBP1, XDH, XIAP, XRCC4, XRCC6, YAF2, YAP1, YBX1, YBX3, YEATS4, YIF1A, YWHAB, YWHAH, YY1, ZBED3, ZBTB16, ZBTB17, ZBTB38, ZC3H12A, ZC3H8, ZC3HAV1, ZEB1,
ZEB2, ZFAND2A, ZFAT, ZFP36, ZFP36L2, ZFP64, ZFP90, ZFP91, ZFPM1, ZFPM2, ZIC1, ZIC2, ZIC3, ZKSCAN3, ZMIZ1, ZMIZ2, ZNF148, ZNF16, ZNF205, ZNF268, ZNF281, ZNF287, ZNF292, ZNF326, ZNF384,
ZNF398, ZNF423, ZNF462, ZNF496, ZNF516, ZNF580, ZNF622, ZNF639, ZNF711, ZNF746, ZNF750, ZP3, ZP4, ZPR1, ZSCAN21, ZXDA, ZXDC

Gene list: positive regulation of metabolic process
Any process that activates or increases the frequency, rate or extent of the chemical reactions and pathways within a cell or an organism. (Gene Ontology, GO_0009893)
Link: http://amigo.geneontology.org/amigo/term/GO:0009893
